Disease: neurodevelopmental disorder with ataxic gait, absent speech, and decreased cortical white matter
Species: Danio rerio
Database: Alliance of Genome Resources disease annotations
Description: An autosomal dominant intellectual developmental disorder characterized by severely delayed psychomotor development apparent from infancy including delayed and difficulty walking, intellectual disability, and absent speech; decreased cortical white matter often with other brain anomalies; and variable additional features including hip dysplasia, tapering fingers, and seizures that has material basis in heterozygous mutation in the RAB11B gene on chromosome 19p13.
Identifier: DOID:0070753
Synonyms: NDAGSCW; RAB11B-RELATED CONDITION
Parent terms: is a autosomal dominant intellectual developmental disorder; is a Leukoencephalopathies
Evidence codes: IEA electronic annotation

Associated genes (2):
- rab11ba (RAB11B, member RAS oncogene family, a): implicated via orthology, IEA based on RAB11B (Hsa)
- rab11bb (RAB11B, member RAS oncogene family, b): implicated via orthology, IEA based on RAB11B (Hsa)
